# nitric-oxide synthase binding

Organism: Caenorhabditis elegans
Source: Gene Ontology annotations
Aspect: molecular function
Evidence codes: IBA biological aspect of ancestor

Binding to nitric-oxide synthase.

Genes annotated directly (1):
- dyc-1 (Dystrophin-like protein 1): enables, IBA

Identifier: GO:0050998
Synonyms: NOS binding
Parent terms: is a enzyme binding
